Organism: Bos taurus
Source: Gene Ontology annotations
Aspect: biological process
Evidence codes: IEA electronic annotation

Genes annotated directly (1):
- VSIR (V-set immunoregulatory receptor): involved in, IEA

GO term: negative regulation of CD8-positive, alpha-beta T cell proliferation
Any process that stops, prevents or reduces the frequency, rate or extent of CD8-positive, alpha-beta T cell proliferation.
Identifier: GO:2000565
Parent terms: is a negative regulation of alpha-beta T cell proliferation; is a regulation of CD8-positive, alpha-beta T cell proliferation; is a negative regulation of CD8-positive, alpha-beta T cell activation
Regulates: negatively regulates CD8-positive, alpha-beta T cell proliferation
